3' overhang single-stranded DNA endonuclease activity
Danio rerio, Gene Ontology annotations

Catalysis of the hydrolysis of ester linkages within 3' overhang single-stranded deoxyribonucleic acid by creating internal breaks.

Identifier: GO:1990599
Synonyms: 3' overhang single-stranded DNA endodeoxyribonuclease activity
Parent terms: is a single-stranded DNA endonuclease activity
Aspect: molecular function
Evidence codes: ISS sequence or structural similarity

Genes annotated directly (1):
- aste1a (asteroid structure-specific endonuclease 1a): enables, ISS
